Organism: Homo sapiens
Source: ChEA3 tissue library, circulatory
Content: genes co-expressed with the factor in samples of this tissue

Co-expressed genes (300):
FAM90A3, SLC7A4, FAM90A4P, KEL, RP4-809F18.1, FAM90A15, SOFU1, FAM197Y6, CEMIP, IL17F, MTCO1P12, ASS1, TAC3, VTN, SEPTIN14P17, SAA2-SAA4, RP11-498D10.8, UGT1A2P, GNA14, MROH2A, H1-9P, GAGE10, PRAME, TSPY3, FAM197Y4,
AC005559.3, AC007274.5, AF277315.19, VN2R1P, CCL13, USP9YP1, RP11-561N12.5, SLC6A4, TMEM185AP1, C8B, FMO6P, RPS12P18, AC013403.13, RTP3, TRGVA, ARNT2, RP11-223J6.1, AC007274.2, TSPY12P, OR56A5, RP11-495P10.9, GDF5, RP11-191A15.1, CFB, RP11-115L11.1,
ENTREP2, FGF11, PIP, C1orf198, CYB561A3, MYOC, SLC1A7, HCG4P5, UGT1A5, RP3-461P17.6, PNCK, AC006335.6, NPY4R, S100A7, HSPD1P21, RARRES2, CCDC42, OR9A2, GLRA4, AC244489.1, KRT38, SLC39A8, TRPV5, MCU, FAM197Y8,
TAGLN, ARL4D, IL1RAPL2, RP5-944M2.4, OR6W1P, HEG1, NIPA1, SOWAHD, TMEM31, CCDC80, LINC02881, MSC, NTF4, MLC1, RARRES2P1, COL6A1, RECK, GAS2L2, TP53I11, C3, RP4-798A17.5, FAM197Y9, LOXL1, CYP2A7P1, SGCE,
COL6A2, PTGS1, RFTN1P1, MTCO1P30, RP11-589B3.7, LGALS3BP, HSD17B6, PDLIM2, IL17RD, CD200, GYG2, C1QTNF1, KRT81, TNS3, KCNS1, NPIPA8, APOC3, DRAM1, SEL1L2, PIM1, C1RL, RP11-335M9.1, C4B_2, NPY4R2, TNFRSF11B,
SVEP1, PPFIBP2, MTCO2P16, PKNOX2, CMAHP, NNMT, GRAMD2B, MXRA7, RP11-775L16.1, CPXM2, MYBPH, SULT1D1P, NFYB, ZNF444P1, TSKS, UST, SLC22A23, PODN, PRR13P7, MYL9, ZHX2, PGM1, ALDOC, ABHD17C, CTIF,
TNFRSF8, INHBE, ARHGEF25, MMP23B, FRMPD4, GAS6, KRT8P26, CYP2A6, USP40, MYH10, RP1-85D24.1, COL16A1, EFEMP2, DACT1, STRADB, ISM2, FOXI1, RHOXF1P1, GREM1, VLDLR, AL133247.3, CTC-360J11.5, RP11-74M13.6, OR52B4, NFE2,
RP11-508N22.11, PNLIP, NAALADL1, ELOVL3, AL022345.7, AVEN, HERPUD1, GAS1, RFTN1, CNTNAP1, MYOZ1, HEBP1, PKDCC, UGT2B26P, SLC13A3, RP5-860F19.8, ATF5, C1R, RP5-905H7.7, PRSS12, EPHB3, MGST1, UPK1A, DMRTA2, SPEG,
BNIP3P20, TRIM29, CNTN3, RP11-114H7.3, FAM162A, SYCE3, NT5C2, GLIS2, FBLN7, KIRREL3, ADM2, FBLN5, RP11-578F21.10, CYP2A7, ACTA2, RP11-548K12.8, NKD2, AC234582.1, CACNG7, NFIX, LSM1P2, MAMDC2, FAM20C, FAM197Y2, IL1R1,
ZNF334, GPR176, FAM197Y7, HCG4P8, VASN, SLC2A9, PARVA, EVC, FZD2, ZDHHC9, CUX1, CEBPD, ALDH1B1, VDR, SLCO6A1, SSC5D, SLC6A9, PSAT1, GPRC5B, MTATP6P16, PTK2B, SIDT2, LYPD6B, SNX33, RP1-199J3.5,
EMILIN1, DEFB109B, STARD5, ANKRD13A, FAM197Y3, CCL11, EFS, RP11-822E23.3, IGFBP3, SDC3, MT3, OSCAR, OR2S2, FEZ1, MPZL1, PKD2, CNN1, UBAC2, CERCAM, TM4SF4, OR13C2, ORMDL3, MFAP5, GATA4, CSF1,
CH17-248H7.3, SIRPA, TM6SF2, STK38, LLNLF-191C12.1, RPL23AP47, ITM2C, GOLGA8M, RP11-1223D19.5, SLC16A2, RDH5, CHAC1, C20orf141, TSEN15, ADRA1B, RP11-350E12.4, VN1R107P, AFAP1, LMO7, SV2A, DDIT4, SECTM1, EIF3EP1, ATXN10, GBA3

Transcription factor: LTF (lactotransferrin)
